facial nerve morphogenesis
Danio rerio, Gene Ontology annotations

The process in which the anatomical structure of the facial nerve is generated and organized. This sensory and motor nerve supplies the muscles of facial expression and the expression and taste at the anterior two-thirds of the tongue. The principal branches are the superficial ophthalmic, buccal, palatine and hyomandibular. The main trunk synapses within pterygopalatine ganglion in the parotid gland and this ganglion then gives of nerve branches which supply the lacrimal gland and the mucous secreting glands of the nasal and oral cavities.

Identifier: GO:0021610
Parent terms: is a cranial nerve morphogenesis; part of facial nerve development
Child terms with annotated genes: facial nerve formation (1)
Aspect: biological process
Evidence codes: IMP mutant phenotype

Genes annotated directly (2):
- cad (carbamoyl-phosphate synthetase 2, aspartate transcarbamylase, and dihydroorotase): acts upstream of or within, IMP PMID:24280100
- rest (RE1-silencing transcription factor): acts upstream of or within, IMP PMID:22951640

Further genes annotated to more specific terms (1):
- mdga2a (MAM domain containing glycosylphosphatidylinositol anchor 2a)
